# positive regulation of extracellular matrix disassembly (GO:0090091)

Organism: Mus musculus
Source: miEAA, GO Annotations mature

microRNAs (2):
mmu-miR-29b-3p, mmu-miR-17-5p
